Relations of Homo sapiens RECQL4 in curated interaction databases, through Pathway Commons (part 1 of 2)

RECQL4 interacts with AAMP (BioGRID) [PMID 29229926]; AAR2 (BioGRID) [PMID 29229926]; AASDHPPT (BioGRID) [PMID 29229926]; ABCA2 (BioGRID) [PMID 29229926]; ABCD3 (BioGRID) [PMID 29229926]; ABCF1 (BioGRID) [PMID 29229926]; ACAD9 (BioGRID) [PMID 29229926]; ACAT1 (BioGRID) [PMID 29229926]; ACBD3 (BioGRID) [PMID 29229926]; ACD (IntAct/BioGRID) [PMID 21044950]; ACLY (BioGRID) [PMID 29229926]; ACTA2 (BioGRID) [PMID 29229926]; ACTB (BioGRID) [PMID 29229926]; ACTL6A (BioGRID) [PMID 29229926]; ACTL6B (BioGRID) [PMID 33961781]; ACTN1 (BioGRID) [PMID 29229926]; ACTR1A (BioGRID) [PMID 29229926]; ACTR2 (BioGRID) [PMID 29229926]; ACTR3B (BioGRID) [PMID 29229926]; ADAR (BioGRID) [PMID 29229926]; ADCY10 (BioGRID) [PMID 29229926]; ADNP (BioGRID) [PMID 29229926]; ADRM1 (BioGRID) [PMID 29229926]; AFG2B (BioGRID) [PMID 33961781]; AFG3L2 (BioGRID) [PMID 29229926].
RECQL4 interacts with AHCY (BioGRID) [PMID 29229926]; AHCYL1 (BioGRID) [PMID 29229926, 34921745]; AHSA1 (BioGRID) [PMID 29229926]; AIFM1 (BioGRID) [PMID 29229926]; AIMP1 (BioGRID) [PMID 29229926]; AIMP2 (BioGRID) [PMID 29229926]; AIP (BioGRID) [PMID 29229926]; AK3 (BioGRID) [PMID 29229926]; AKAP8 (BioGRID) [PMID 29229926]; AKAP8L (BioGRID) [PMID 29229926]; ALDH18A1 (BioGRID) [PMID 29229926]; ALDH1B1 (BioGRID) [PMID 29229926]; ALDH3A2 (BioGRID) [PMID 29229926]; ALDH7A1 (BioGRID) [PMID 29229926]; ALDOA (BioGRID) [PMID 29229926]; ALKBH5 (BioGRID) [PMID 29229926]; ALYREF (BioGRID) [PMID 29229926]; AMER1 (BioGRID) [PMID 29229926]; AMZ1 (BioGRID) [PMID 33961781]; ANAPC1 (BioGRID) [PMID 29229926]; ANAPC10 (BioGRID) [PMID 29229926]; ANAPC16 (BioGRID) [PMID 29229926]; ANAPC2 (BioGRID) [PMID 29229926]; ANAPC4 (BioGRID) [PMID 29229926]; ANAPC5 (BioGRID) [PMID 29229926].
RECQL4 interacts with ANAPC7 (BioGRID) [PMID 29229926]; ANGEL1 (BioGRID) [PMID 29229926]; ANGEL2 (BioGRID) [PMID 29229926]; ANKHD1 (BioGRID) [PMID 29229926, 34921745]; ANKMY2 (BioGRID) [PMID 29229926]; ANKRD28 (BioGRID) [PMID 29229926]; ANKRD30B (BioGRID) [PMID 29229926]; ANP32A (BioGRID) [PMID 29229926]; ANXA2 (BioGRID) [PMID 29229926]; AP1B1 (BioGRID) [PMID 29229926]; AP2A1 (BioGRID) [PMID 29229926]; AP2A2 (BioGRID) [PMID 29229926]; AP2B1 (BioGRID) [PMID 29229926]; AP2S1 (BioGRID) [PMID 29229926]; AP3S1 (BioGRID) [PMID 29229926]; APBA1 (BioGRID) [PMID 33961781]; APBA2 (BioGRID) [PMID 29229926]; API5 (BioGRID) [PMID 29229926]; ARF1 (BioGRID) [PMID 29229926]; ARFIP1 (BioGRID) [PMID 29229926]; ARHGAP20 (BioGRID) [PMID 29229926]; ARHGAP25 (IntAct/BioGRID) [PMID 26186194, 28514442, 33961781]; ARHGDIA (BioGRID) [PMID 29229926]; ARHGEF2 (BioGRID) [PMID 29229926]; ARIH1 (BioGRID) [PMID 29229926].
RECQL4 interacts with ARIH2 (BioGRID) [PMID 29229926]; ARK2N (BioGRID) [PMID 29229926]; ARMC8 (BioGRID) [PMID 29229926]; ARMCX3 (BioGRID) [PMID 29229926]; ARPC4 (BioGRID) [PMID 29229926]; ASB4 (BioGRID) [PMID 29229926]; ASCC1 (BioGRID) [PMID 29229926]; ASCC2 (BioGRID) [PMID 29229926]; ASCC3 (BioGRID) [PMID 29229926]; ASCL2 (BioGRID) [PMID 29229926]; ASF1A (BioGRID) [PMID 29229926]; ASH2L (BioGRID) [PMID 29229926]; ASNS (BioGRID) [PMID 29229926]; ATAD3A (BioGRID) [PMID 29229926]; ATF1 (BioGRID) [PMID 29229926]; ATG7 (BioGRID) [PMID 29229926, 33961781]; ATP1A1 (BioGRID) [PMID 29229926]; ATP1B3 (BioGRID) [PMID 29229926]; ATP2A2 (BioGRID) [PMID 29229926]; ATP5F1A (BioGRID) [PMID 29229926]; ATP5F1B (BioGRID) [PMID 29229926]; ATP5F1C (BioGRID) [PMID 29229926]; ATP5F1D (BioGRID) [PMID 29229926]; ATP5MK (BioGRID) [PMID 29229926]; ATXN2L (BioGRID) [PMID 29229926].
RECQL4 interacts with AZGP1 (BioGRID) [PMID 29229926]; B4GALT2 (BioGRID) [PMID 33961781]; BAG2 (BioGRID) [PMID 29229926, 33961781]; BAG4 (BioGRID) [PMID 29229926]; BAG5 (BioGRID) [PMID 29229926]; BCCIP (BioGRID) [PMID 29229926]; BCOR (BioGRID) [PMID 29229926]; BCR (BioGRID) [PMID 29229926]; BLMH (BioGRID) [PMID 29229926]; BRCA1 (IntAct/BioGRID) [PMID 29656893]; BRCC3 (BioGRID) [PMID 29229926]; BRD7 (BioGRID) [PMID 30940648]; BRIX1 (BioGRID) [PMID 29229926]; BTBD7 (BioGRID) [PMID 29229926]; BUB3 (BioGRID) [PMID 29229926]; BYSL (BioGRID) [PMID 29229926]; C1QBP (BioGRID) [PMID 29229926, 34921745]; C1orf167 (BioGRID) [PMID 29229926]; C1orf174 (BioGRID) [PMID 29229926]; C5orf22 (BioGRID) [PMID 29229926]; C7orf50 (BioGRID) [PMID 29229926]; CACYBP (BioGRID) [PMID 29229926]; CAD (BioGRID) [PMID 29229926]; CAMK2D (BioGRID) [PMID 29229926]; CAND1 (BioGRID) [PMID 29229926].
RECQL4 interacts with CANX (BioGRID) [PMID 29229926]; CAPRIN1 (BioGRID) [PMID 29229926]; CAPZA1 (BioGRID) [PMID 29229926]; CAPZA2 (BioGRID) [PMID 29229926]; CAPZB (BioGRID) [PMID 29229926]; CARM1 (BioGRID) [PMID 29229926]; CAT (BioGRID) [PMID 29229926]; CBS (BioGRID) [PMID 29229926]; CBX1 (BioGRID) [PMID 29229926]; CBX3 (BioGRID) [PMID 29229926]; CCAR2 (BioGRID) [PMID 29229926]; CCDC137 (BioGRID) [PMID 29229926]; CCDC8 (BioGRID) [PMID 29229926]; CCDC86 (BioGRID) [PMID 29229926]; CCNB1 (BioGRID) [PMID 29229926]; CCNT1 (BioGRID) [PMID 29229926]; CCT2 (BioGRID) [PMID 29229926]; CCT3 (BioGRID) [PMID 29229926]; CCT4 (BioGRID) [PMID 29229926]; CCT5 (BioGRID) [PMID 29229926]; CCT6A (BioGRID) [PMID 29229926]; CCT6B (BioGRID) [PMID 29229926]; CCT7 (BioGRID) [PMID 29229926]; CCT8 (BioGRID) [PMID 29229926]; CDC16 (IntAct/BioGRID) [PMID 28514442, 29229926, 33961781].
RECQL4 interacts with CDC23 (BioGRID) [PMID 29229926]; CDC27 (BioGRID) [PMID 29229926]; CDC34 (BioGRID) [PMID 29229926]; CDC37 (BioGRID) [PMID 29229926]; CDC42 (BioGRID) [PMID 29229926]; CDC45 (BioGRID) [PMID 19696745, 29229926]; CDC5L (BioGRID) [PMID 29229926]; CDK1 (BioGRID) [PMID 29229926]; CDK2 (BioGRID) [PMID 29229926]; CDK4 (BioGRID) [PMID 29229926]; CDK9 (BioGRID) [PMID 29229926]; CDSN (BioGRID) [PMID 29229926]; CDV3 (BioGRID) [PMID 34921745]; CEP78 (BioGRID) [PMID 29229926]; CFL1 (BioGRID) [PMID 29229926]; CHAF1B (BioGRID) [PMID 29229926]; CHCHD2 (BioGRID) [PMID 33961781]; CHCHD3 (BioGRID) [PMID 29229926]; CHD3 (BioGRID) [PMID 29229926]; CHD4 (BioGRID) [PMID 29229926]; CHST9 (BioGRID) [PMID 29229926]; CHTOP (BioGRID) [PMID 29229926]; CIAO2B (BioGRID) [PMID 29229926]; CIMAP1D (BioGRID) [PMID 29229926]; CIRBP (BioGRID) [PMID 29229926].
RECQL4 interacts with CKAP4 (BioGRID) [PMID 29229926]; CKB (BioGRID) [PMID 29229926]; CKMT1A (BioGRID) [PMID 29229926]; CKMT1B (BioGRID) [PMID 29229926]; CLNS1A (BioGRID) [PMID 29229926]; CLPB (BioGRID) [PMID 29229926]; CLTC (BioGRID) [PMID 29229926]; CNN2 (BioGRID) [PMID 29229926]; CNN3 (BioGRID) [PMID 29229926]; COLGALT1 (BioGRID) [PMID 29229926]; COPB2 (BioGRID) [PMID 29229926]; COPRS (BioGRID) [PMID 29229926]; COPS2 (BioGRID) [PMID 29229926]; COPS3 (BioGRID) [PMID 29229926]; COPS4 (BioGRID) [PMID 29229926]; COPS5 (BioGRID) [PMID 29229926]; COPS6 (BioGRID) [PMID 29229926]; COPS7A (BioGRID) [PMID 29229926]; COPS7B (BioGRID) [PMID 29229926]; COPS8 (BioGRID) [PMID 29229926]; CORO1C (BioGRID) [PMID 29229926]; CPNE3 (BioGRID) [PMID 29229926]; CPOX (BioGRID) [PMID 29229926]; CPSF2 (BioGRID) [PMID 29229926]; CPVL (BioGRID) [PMID 29229926].
RECQL4 interacts with CRKL (BioGRID) [PMID 29229926]; CS (BioGRID) [PMID 29229926]; CSDE1 (BioGRID) [PMID 29229926]; CSE1L (BioGRID) [PMID 29229926]; CSNK1A1L (BioGRID) [PMID 29229926]; CSNK1D (BioGRID) [PMID 29229926]; CSNK2A1 (BioGRID) [PMID 29229926, 34921745]; CSNK2A2 (BioGRID) [PMID 29229926]; CSNK2B (BioGRID) [PMID 29229926]; CST6 (BioGRID) [PMID 29229926]; CSTF3 (BioGRID) [PMID 29229926]; CTBP1 (BioGRID) [PMID 29229926]; CTBP2 (BioGRID) [PMID 29229926, 30585266]; CTNNA1 (BioGRID) [PMID 29229926]; CTNNAL1 (BioGRID) [PMID 29229926]; CTNNBL1 (BioGRID) [PMID 29229926]; CTNND1 (BioGRID) [PMID 29229926]; CTPS1 (BioGRID) [PMID 29229926]; CTPS2 (BioGRID) [PMID 29229926]; CTTN (BioGRID) [PMID 29229926]; CUL1 (BioGRID) [PMID 29229926]; CUL2 (BioGRID) [PMID 29229926]; CUL3 (BioGRID) [PMID 29229926]; CUL4A (BioGRID) [PMID 29229926, 30945288]; CUL4B (BioGRID) [PMID 29229926].
RECQL4 interacts with CUL5 (BioGRID) [PMID 29229926]; CWC15 (BioGRID) [PMID 29229926]; CYB5R3 (BioGRID) [PMID 29229926]; DAP3 (BioGRID) [PMID 29229926]; DARS1 (BioGRID) [PMID 29229926]; DARS2 (BioGRID) [PMID 29229926]; DBR1 (BioGRID) [PMID 29229926]; DBT (BioGRID) [PMID 29229926]; DCAF1 (BioGRID) [PMID 29229926]; DCAF7 (BioGRID) [PMID 29229926]; DCTN2 (BioGRID) [PMID 29229926]; DDB1 (BioGRID) [PMID 29229926, 34921745]; DDOST (BioGRID) [PMID 29229926]; DDX1 (BioGRID) [PMID 29229926]; DDX17 (BioGRID) [PMID 29229926]; DDX21 (BioGRID) [PMID 29229926]; DDX24 (BioGRID) [PMID 29229926]; DDX28 (BioGRID) [PMID 29229926]; DDX39B (BioGRID) [PMID 29229926]; DDX3X (BioGRID) [PMID 29229926]; DDX3Y (BioGRID) [PMID 29229926]; DDX5 (BioGRID) [PMID 29229926]; DDX52 (BioGRID) [PMID 29229926]; DDX6 (BioGRID) [PMID 29229926]; DENND6A (BioGRID) [PMID 29229926].
RECQL4 interacts with DENR (BioGRID) [PMID 29229926]; DEPDC1 (BioGRID) [PMID 29229926]; DHPS (BioGRID) [PMID 29229926]; DHRS7B (BioGRID) [PMID 29229926]; DHX15 (BioGRID) [PMID 29229926]; DHX30 (BioGRID) [PMID 29229926]; DHX32 (BioGRID) [PMID 29229926]; DHX36 (BioGRID) [PMID 29229926]; DHX40 (BioGRID) [PMID 29229926]; DHX57 (BioGRID) [PMID 29229926]; DHX9 (BioGRID) [PMID 29229926]; DICER1 (BioGRID) [PMID 29229926]; DIMT1 (BioGRID) [PMID 29229926]; DKC1 (BioGRID) [PMID 29229926]; DKK3 (BioGRID) [PMID 33961781]; DLAT (BioGRID) [PMID 29229926]; DLD (BioGRID) [PMID 29229926]; DLST (BioGRID) [PMID 29229926]; DNAAF10 (BioGRID) [PMID 29229926]; DNAJA1 (BioGRID) [PMID 29229926, 34921745]; DNAJA2 (BioGRID) [PMID 29229926]; DNAJA3 (BioGRID) [PMID 29229926]; DNAJB1 (BioGRID) [PMID 29229926]; DNAJB6 (BioGRID) [PMID 29229926]; DNAJC10 (BioGRID) [PMID 29229926].
RECQL4 interacts with DNAJC16 (BioGRID) [PMID 29229926]; DNAJC7 (BioGRID) [PMID 29229926]; DNAJC8 (BioGRID) [PMID 34921745]; DNAJC9 (BioGRID) [PMID 29229926]; DNPEP (BioGRID) [PMID 29229926]; DPM1 (BioGRID) [PMID 29229926]; DRAP1 (BioGRID) [PMID 29229926]; DRG1 (BioGRID) [PMID 29229926]; DTNA (BioGRID) [PMID 29229926]; DUS3L (BioGRID) [PMID 29229926]; DUT (BioGRID) [PMID 29229926]; EBNA1BP2 (BioGRID) [PMID 29229926]; ECSIT (BioGRID) [PMID 29229926]; EEF1A1 (BioGRID) [PMID 29229926]; EEF1B2 (BioGRID) [PMID 29229926]; EEF1D (BioGRID) [PMID 29229926]; EEF1E1 (BioGRID) [PMID 29229926]; EEF1G (BioGRID) [PMID 29229926]; EEF2 (BioGRID) [PMID 29229926]; EFHD2 (BioGRID) [PMID 29229926]; EFNB1 (BioGRID) [PMID 33961781]; EFTUD2 (BioGRID) [PMID 29229926]; EIF2AK2 (BioGRID) [PMID 29229926]; EIF2B1 (BioGRID) [PMID 29229926]; EIF2B2 (BioGRID) [PMID 29229926].
RECQL4 interacts with EIF2S1 (BioGRID) [PMID 29229926]; EIF2S2 (BioGRID) [PMID 29229926]; EIF3A (BioGRID) [PMID 29229926]; EIF3B (BioGRID) [PMID 29229926]; EIF3C (BioGRID) [PMID 29229926]; EIF3D (BioGRID) [PMID 29229926]; EIF3E (BioGRID) [PMID 29229926]; EIF3F (BioGRID) [PMID 29229926]; EIF3G (BioGRID) [PMID 29229926]; EIF3H (BioGRID) [PMID 29229926]; EIF3I (BioGRID) [PMID 29229926]; EIF3K (BioGRID) [PMID 29229926]; EIF3L (BioGRID) [PMID 29229926]; EIF3M (BioGRID) [PMID 29229926]; EIF4A1 (BioGRID) [PMID 29229926]; EIF4A3 (BioGRID) [PMID 29229926]; EIF4B (BioGRID) [PMID 29229926]; EIF4E (BioGRID) [PMID 29229926]; EIF4E2 (BioGRID) [PMID 29229926]; EIF4G1 (BioGRID) [PMID 29229926]; EIF4G2 (BioGRID) [PMID 29229926]; EIF5A (BioGRID) [PMID 29229926]; EIF5B (BioGRID) [PMID 29229926]; EIF6 (BioGRID) [PMID 29229926]; ELAVL1 (BioGRID) [PMID 29229926].
RECQL4 interacts with ELOB (BioGRID) [PMID 29229926]; ELOC (BioGRID) [PMID 29229926]; ELP1 (BioGRID) [PMID 29229926]; ELP3 (BioGRID) [PMID 29229926]; ELP4 (BioGRID) [PMID 29229926]; EMD (BioGRID) [PMID 29229926]; ENO1 (BioGRID) [PMID 29229926]; ENTR1 (BioGRID) [PMID 29229926]; EP300 (BioGRID) [PMID 19299466]; EPRS1 (BioGRID) [PMID 29229926]; ERAL1 (BioGRID) [PMID 29229926]; ERP44 (BioGRID) [PMID 29229926]; ERVK13-1 (BioGRID) [PMID 29229926]; EWSR1 (BioGRID) [PMID 29229926]; EXD2 (BioGRID) [PMID 29229926]; EXOC3 (BioGRID) [PMID 29229926]; EXOSC10 (BioGRID) [PMID 29229926]; EXOSC2 (BioGRID) [PMID 29229926]; EXOSC3 (BioGRID) [PMID 29229926]; EXOSC4 (BioGRID) [PMID 29229926]; EXOSC5 (BioGRID) [PMID 29229926]; EXOSC6 (BioGRID) [PMID 29229926]; EXOSC7 (BioGRID) [PMID 29229926]; EXOSC8 (BioGRID) [PMID 29229926]; EXOSC9 (BioGRID) [PMID 29229926].
RECQL4 interacts with F12 (BioGRID) [PMID 33961781]; FAF1 (BioGRID) [PMID 29229926]; FAF2 (BioGRID) [PMID 29229926]; FAM120A (BioGRID) [PMID 29229926]; FAM167A (BioGRID) [PMID 33961781]; FAM199X (BioGRID) [PMID 29229926]; FAM91A1 (BioGRID) [PMID 29229926]; FAM98A (BioGRID) [PMID 29229926]; FAM98B (BioGRID) [PMID 29229926]; FANCD2 (BioGRID) [PMID 29229926]; FARSA (BioGRID) [PMID 29229926]; FARSB (BioGRID) [PMID 29229926]; FASN (BioGRID) [PMID 29229926]; FASTKD2 (BioGRID) [PMID 29229926]; FAU (BioGRID) [PMID 29229926]; FAXC (BioGRID) [PMID 33961781]; FBL (IntAct/BioGRID) [PMID 26186194, 28514442, 29229926, 33961781]; FBLN5 (BioGRID) [PMID 33961781]; FBXO22 (BioGRID) [PMID 29229926]; FBXO3 (BioGRID) [PMID 29229926]; FHIP2B (BioGRID) [PMID 26186194]; FHL3 (BioGRID) [PMID 33961781]; FIP1L1 (BioGRID) [PMID 29229926]; FKBP5 (BioGRID) [PMID 29229926]; FLAD1 (BioGRID) [PMID 29229926].
RECQL4 interacts with FLII (BioGRID) [PMID 29229926]; FNTA (BioGRID) [PMID 29229926]; FOXD4 (BioGRID) [PMID 33961781]; FOXL2 (BioGRID) [PMID 25609649]; FTL (BioGRID) [PMID 29229926]; FTO (BioGRID) [PMID 29229926]; FUBP3 (BioGRID) [PMID 29229926]; FUS (BioGRID) [PMID 29229926]; FXR1 (BioGRID) [PMID 29229926]; G3BP1 (BioGRID) [PMID 29229926]; G3BP2 (BioGRID) [PMID 29229926]; GANAB (BioGRID) [PMID 29229926]; GAPDH (BioGRID) [PMID 29229926]; GAR1 (BioGRID) [PMID 29229926]; GARS1 (BioGRID) [PMID 29229926]; GART (BioGRID) [PMID 29229926]; GATAD2A (BioGRID) [PMID 29229926]; GATAD2B (BioGRID) [PMID 29229926]; GATD3 (BioGRID) [PMID 29229926]; GDI1 (BioGRID) [PMID 29229926]; GDI2 (BioGRID) [PMID 29229926]; GFAP (BioGRID) [PMID 29229926]; GGCT (BioGRID) [PMID 29229926]; GID8 (BioGRID) [PMID 29229926]; GINS1 (BioGRID) [PMID 19696745].
RECQL4 interacts with GINS2 (BioGRID) [PMID 19696745]; GINS3 (BioGRID) [PMID 19696745, 29229926]; GINS4 (BioGRID) [PMID 19696745, 29229926]; GLDC (BioGRID) [PMID 29229926]; GLO1 (BioGRID) [PMID 29229926]; GLRX3 (BioGRID) [PMID 29229926]; GMPS (BioGRID) [PMID 29229926]; GNAS (BioGRID) [PMID 29229926]; GNL3 (BioGRID) [PMID 29229926]; GPN1 (BioGRID) [PMID 29229926]; GPN3 (BioGRID) [PMID 29229926]; GPRASP2 (BioGRID) [PMID 29229926]; GPS1 (BioGRID) [PMID 29229926]; GRB2 (BioGRID) [PMID 29229926]; GRPEL2 (BioGRID) [PMID 29229926]; GRWD1 (BioGRID) [PMID 29229926]; GSK3B (BioGRID) [PMID 29229926]; GSTM2 (BioGRID) [PMID 29229926]; GTF2I (BioGRID) [PMID 29229926]; GTF3C1 (BioGRID) [PMID 29229926]; GTF3C2 (BioGRID) [PMID 29229926]; GTF3C3 (BioGRID) [PMID 29229926]; GTF3C4 (BioGRID) [PMID 29229926]; GTF3C5 (BioGRID) [PMID 29229926]; GTPBP1 (BioGRID) [PMID 29229926].
RECQL4 interacts with GYG1 (BioGRID) [PMID 29229926]; GYS1 (BioGRID) [PMID 29229926]; H1-0 (BioGRID) [PMID 29229926]; H1-1 (BioGRID) [PMID 29229926]; H1-10 (BioGRID) [PMID 29229926]; H1-2 (BioGRID) [PMID 29229926]; H1-4 (BioGRID) [PMID 29229926]; H2AC1 (BioGRID) [PMID 29229926]; H2AC4 (BioGRID) [PMID 29229926]; H2AC8 (BioGRID) [PMID 29229926]; H2AX (BioGRID) [PMID 29229926]; H2AZ2 (BioGRID) [PMID 29229926]; H2BC1 (BioGRID) [PMID 29229926]; H2BC10 (BioGRID) [PMID 29229926]; H2BC3 (BioGRID) [PMID 29229926]; H2BC4 (BioGRID) [PMID 29229926]; H2BC6 (BioGRID) [PMID 29229926]; H2BC7 (BioGRID) [PMID 29229926]; H2BC8 (BioGRID) [PMID 29229926]; H3-4 (BioGRID) [PMID 29229926]; H4C1 (BioGRID) [PMID 29229926]; H4C11 (BioGRID) [PMID 29229926]; H4C12 (BioGRID) [PMID 29229926]; H4C13 (BioGRID) [PMID 29229926]; H4C14 (BioGRID) [PMID 29229926].
RECQL4 interacts with H4C15 (BioGRID) [PMID 29229926]; H4C16 (BioGRID) [PMID 29229926]; H4C2 (BioGRID) [PMID 29229926]; H4C3 (BioGRID) [PMID 29229926]; H4C4 (BioGRID) [PMID 29229926]; H4C5 (BioGRID) [PMID 29229926]; H4C6 (BioGRID) [PMID 29229926]; H4C8 (BioGRID) [PMID 29229926]; H4C9 (BioGRID) [PMID 29229926]; HACD3 (BioGRID) [PMID 29229926]; HADHA (BioGRID) [PMID 29229926]; HADHB (BioGRID) [PMID 29229926]; HAT1 (BioGRID) [PMID 29229926]; HAX1 (BioGRID) [PMID 29229926]; HBS1L (BioGRID) [PMID 29229926]; HCFC1 (BioGRID) [PMID 29229926]; HDAC1 (BioGRID) [PMID 29229926]; HDAC2 (BioGRID) [PMID 29229926]; HDAC6 (BioGRID) [PMID 29229926]; HDHD5 (BioGRID) [PMID 29229926]; HDLBP (BioGRID) [PMID 29229926]; HEATR3 (BioGRID) [PMID 29229926]; HECTD1 (BioGRID) [PMID 29229926]; HEXIM1 (BioGRID) [PMID 29229926]; HMCN2 (BioGRID) [PMID 29229926].
RECQL4 interacts with HMG20A (BioGRID) [PMID 29229926]; HNRNPA0 (BioGRID) [PMID 29229926]; HNRNPA1 (BioGRID) [PMID 29229926]; HNRNPA1L2 (BioGRID) [PMID 29229926]; HNRNPA2B1 (BioGRID) [PMID 29229926]; HNRNPA3 (BioGRID) [PMID 29229926]; HNRNPAB (BioGRID) [PMID 29229926]; HNRNPC (BioGRID) [PMID 29229926]; HNRNPCL3 (BioGRID) [PMID 29229926]; HNRNPD (BioGRID) [PMID 29229926]; HNRNPDL (BioGRID) [PMID 29229926]; HNRNPF (BioGRID) [PMID 29229926]; HNRNPH1 (BioGRID) [PMID 29229926]; HNRNPH2 (BioGRID) [PMID 29229926]; HNRNPH3 (BioGRID) [PMID 29229926]; HNRNPK (BioGRID) [PMID 29229926]; HNRNPL (BioGRID) [PMID 29229926]; HNRNPLL (BioGRID) [PMID 29229926]; HNRNPM (BioGRID) [PMID 29229926]; HNRNPR (BioGRID) [PMID 29229926]; HNRNPU (BioGRID) [PMID 29229926]; HNRNPUL1 (BioGRID) [PMID 29229926]; HOXA5 (BioGRID) [PMID 29229926]; HP1BP3 (BioGRID) [PMID 29229926]; HPRT1 (BioGRID) [PMID 29229926].
RECQL4 interacts with HSD17B10 (BioGRID) [PMID 29229926]; HSD17B12 (BioGRID) [PMID 29229926]; HSD17B4 (BioGRID) [PMID 29229926]; HSDL2 (BioGRID) [PMID 29229926]; HSP90AA1 (BioGRID) [PMID 29229926]; HSP90AA5P (BioGRID) [PMID 29229926]; HSP90AB1 (BioGRID) [PMID 29229926]; HSP90AB2P (BioGRID) [PMID 29229926]; HSP90AB3P (BioGRID) [PMID 29229926]; HSP90AB4P (BioGRID) [PMID 29229926]; HSP90B1 (BioGRID) [PMID 29229926]; HSPA14 (BioGRID) [PMID 29229926]; HSPA1A (BioGRID) [PMID 29229926, 34921745]; HSPA1B (BioGRID) [PMID 29229926, 34921745]; HSPA1L (BioGRID) [PMID 29229926]; HSPA2 (BioGRID) [PMID 29229926]; HSPA4 (BioGRID) [PMID 29229926]; HSPA4L (BioGRID) [PMID 29229926]; HSPA5 (BioGRID) [PMID 29229926]; HSPA6 (BioGRID) [PMID 29229926]; HSPA7 (BioGRID) [PMID 29229926, 34921745]; HSPA8 (BioGRID) [PMID 29229926, 34921745]; HSPA9 (BioGRID) [PMID 29229926]; HSPD1 (BioGRID) [PMID 29229926]; HSPH1 (BioGRID) [PMID 29229926, 34921745].
RECQL4 interacts with HTRA2 (BioGRID) [PMID 29229926]; HUWE1 (BioGRID) [PMID 29229926]; HYOU1 (BioGRID) [PMID 29229926]; IARS1 (BioGRID) [PMID 29229926]; ICE2 (BioGRID) [PMID 29229926]; IFT22 (BioGRID) [PMID 29229926]; IFT27 (BioGRID) [PMID 29229926]; IFT46 (BioGRID) [PMID 29229926]; IFT52 (BioGRID) [PMID 29229926]; IFT56 (BioGRID) [PMID 29229926]; IFT57 (BioGRID) [PMID 29229926]; IFT70A (BioGRID) [PMID 29229926]; IFT74 (BioGRID) [PMID 29229926]; IFT80 (BioGRID) [PMID 29229926]; IFT88 (BioGRID) [PMID 29229926]; IGF2BP1 (BioGRID) [PMID 29229926]; IGF2BP2 (BioGRID) [PMID 29229926]; IGF2BP3 (BioGRID) [PMID 29229926]; ILF2 (BioGRID) [PMID 29229926]; ILF3 (BioGRID) [PMID 29229926]; IMMT (BioGRID) [PMID 29229926]; IMPDH2 (BioGRID) [PMID 29229926]; INA (BioGRID) [PMID 29229926]; INSM2 (BioGRID) [PMID 29229926]; INTS9 (BioGRID) [PMID 29229926].
RECQL4 interacts with IPO4 (BioGRID) [PMID 29229926]; IPO5 (BioGRID) [PMID 29229926, 34921745]; IPO7 (BioGRID) [PMID 29229926]; IPO8 (BioGRID) [PMID 29229926]; IPO9 (BioGRID) [PMID 29229926]; IQCB1 (BioGRID) [PMID 29229926]; IQGAP1 (BioGRID) [PMID 29229926]; IRS4 (BioGRID) [PMID 29229926]; ISOC1 (BioGRID) [PMID 29229926]; ISOC2 (BioGRID) [PMID 29229926]; ISY1 (BioGRID) [PMID 29229926]; KARS1 (BioGRID) [PMID 29229926]; KAT5 (BioGRID) [PMID 29229926]; KBTBD6 (BioGRID) [PMID 29229926]; KCNA4 (BioGRID) [PMID 33961781]; KCTD1 (BioGRID) [PMID 29229926]; KCTD17 (IntAct/BioGRID) [PMID 26186194, 28514442, 33961781]; KCTD5 (BioGRID) [PMID 29229926]; KDM1A (BioGRID) [PMID 29229926]; KHDRBS1 (BioGRID) [PMID 29229926]; KHSRP (BioGRID) [PMID 29229926]; KIAA1143 (BioGRID) [PMID 29229926]; KIF14 (BioGRID) [PMID 31586073]; KIF2A (BioGRID) [PMID 29229926]; KIFBP (BioGRID) [PMID 29229926].
RECQL4 interacts with KLHL34 (BioGRID) [PMID 33961781]; KPLCE (BioGRID) [PMID 29229926]; KPNA1 (BioGRID) [PMID 29229926]; KPNA2 (BioGRID) [PMID 29229926]; KPNA3 (BioGRID) [PMID 29229926]; KPNA4 (BioGRID) [PMID 29229926]; KPNA6 (BioGRID) [PMID 29229926]; KPNB1 (BioGRID) [PMID 29229926, 34921745]; KRR1 (BioGRID) [PMID 29229926]; LACTB (BioGRID) [PMID 29229926]; LANCL1 (BioGRID) [PMID 29229926]; LANCL2 (BioGRID) [PMID 29229926]; LARP1 (BioGRID) [PMID 29229926]; LARP4 (BioGRID) [PMID 29229926]; LARP4B (BioGRID) [PMID 29229926]; LARS1 (BioGRID) [PMID 29229926]; LBR (BioGRID) [PMID 29229926]; LDHA (BioGRID) [PMID 29229926]; LDHB (BioGRID) [PMID 29229926]; LDLRAD1 (BioGRID) [PMID 33961781]; LIN7A (BioGRID) [PMID 29229926]; LMNA (BioGRID) [PMID 29229926]; LMNB1 (BioGRID) [PMID 29229926]; LMNB2 (BioGRID) [PMID 29229926]; LMOD2 (BioGRID) [PMID 29229926].
RECQL4 interacts with LONP1 (BioGRID) [PMID 29229926]; LOXL4 (BioGRID) [PMID 33961781]; LRPPRC (BioGRID) [PMID 29229926]; LRRC1 (BioGRID) [PMID 29229926, 34921745]; LRRC41 (BioGRID) [PMID 29229926]; LRRC59 (BioGRID) [PMID 29229926]; LSM12 (BioGRID) [PMID 29229926]; LSM14A (BioGRID) [PMID 29229926]; LSM14B (BioGRID) [PMID 29229926]; LSM2 (BioGRID) [PMID 29229926]; LSM3 (BioGRID) [PMID 29229926]; LSM4 (BioGRID) [PMID 29229926]; LSM6 (BioGRID) [PMID 29229926]; LSM7 (BioGRID) [PMID 29229926]; LSM8 (BioGRID) [PMID 29229926]; LTV1 (BioGRID) [PMID 29229926]; LUC7L (BioGRID) [PMID 26186194]; LUC7L2 (BioGRID) [PMID 29229926]; LURAP1 (BioGRID) [PMID 33961781]; LYAR (BioGRID) [PMID 29229926]; LZTS2 (IntAct/BioGRID) [PMID 28514442, 33961781]; MACROH2A1 (BioGRID) [PMID 29229926]; MAEA (BioGRID) [PMID 29229926]; MAGEA9 (BioGRID) [PMID 33961781]; MAGEA9B (BioGRID) [PMID 33961781].
RECQL4 interacts with MAGED1 (BioGRID) [PMID 29229926]; MAGED2 (BioGRID) [PMID 29229926]; MAGOHB (BioGRID) [PMID 29229926]; MAIP1 (BioGRID) [PMID 29229926]; MALSU1 (BioGRID) [PMID 29229926]; MAP1A (BioGRID) [PMID 29229926]; MAP1B (BioGRID) [PMID 29229926]; MAP7D1 (BioGRID) [PMID 29229926]; MAPK1 (BioGRID) [PMID 29229926]; MAPK14 (IntAct/BioGRID) [PMID 26186194, 28514442, 29229926, 33961781]; MARCKSL1 (BioGRID) [PMID 29229926]; MARS1 (BioGRID) [PMID 29229926]; MAT2A (BioGRID) [PMID 29229926]; MAT2B (BioGRID) [PMID 29229926]; MATR3 (BioGRID) [PMID 29229926]; MBD3 (BioGRID) [PMID 29229926]; MCAT (BioGRID) [PMID 29229926]; MCCC2 (BioGRID) [PMID 29229926]; MCM10 (BioGRID) [PMID 19696745, 29229926]; MCM2 (BioGRID) [PMID 19696745, 29229926]; MCM3 (BioGRID) [PMID 19696745, 29229926]; MCM4 (BioGRID) [PMID 19696745, 29229926]; MCM5 (BioGRID) [PMID 19696745, 29229926]; MCM6 (BioGRID) [PMID 19696745, 29229926]; MCM7 (BioGRID) [PMID 19696745, 29229926].
RECQL4 interacts with MCMBP (BioGRID) [PMID 29229926]; MCTS1 (BioGRID) [PMID 29229926]; MDH2 (BioGRID) [PMID 29229926]; MED17 (BioGRID) [PMID 29229926]; METTL17 (BioGRID) [PMID 29229926]; MIF (BioGRID) [PMID 29229926]; MMS19 (BioGRID) [PMID 29229926]; MOGS (BioGRID) [PMID 29229926]; MORF4L1 (BioGRID) [PMID 29229926]; MORF4L2 (BioGRID) [PMID 29229926]; MOV10 (BioGRID) [PMID 29229926]; MPDZ (BioGRID) [PMID 29229926]; MPHOSPH6 (BioGRID) [PMID 29229926]; MPLKIP (BioGRID) [PMID 29229926]; MRE11 (BioGRID) [PMID 29229926, 30594395]; MRGBP (BioGRID) [PMID 29229926]; MRM3 (BioGRID) [PMID 29229926]; MRPL1 (BioGRID) [PMID 29229926]; MRPL10 (BioGRID) [PMID 29229926]; MRPL11 (BioGRID) [PMID 29229926]; MRPL13 (BioGRID) [PMID 29229926]; MRPL14 (BioGRID) [PMID 29229926]; MRPL15 (BioGRID) [PMID 29229926]; MRPL16 (BioGRID) [PMID 29229926]; MRPL17 (BioGRID) [PMID 29229926].
RECQL4 interacts with MRPL18 (BioGRID) [PMID 29229926]; MRPL19 (BioGRID) [PMID 29229926]; MRPL2 (BioGRID) [PMID 29229926]; MRPL21 (BioGRID) [PMID 29229926]; MRPL22 (BioGRID) [PMID 29229926]; MRPL23 (BioGRID) [PMID 29229926]; MRPL24 (BioGRID) [PMID 29229926]; MRPL27 (BioGRID) [PMID 29229926]; MRPL28 (BioGRID) [PMID 29229926]; MRPL3 (BioGRID) [PMID 29229926]; MRPL30 (BioGRID) [PMID 29229926]; MRPL37 (BioGRID) [PMID 29229926]; MRPL39 (BioGRID) [PMID 29229926]; MRPL4 (BioGRID) [PMID 29229926]; MRPL41 (BioGRID) [PMID 29229926]; MRPL43 (BioGRID) [PMID 29229926]; MRPL44 (BioGRID) [PMID 29229926]; MRPL45 (BioGRID) [PMID 29229926]; MRPL46 (BioGRID) [PMID 29229926]; MRPL49 (BioGRID) [PMID 29229926]; MRPL55 (BioGRID) [PMID 29229926]; MRPL9 (BioGRID) [PMID 29229926]; MRPS10 (BioGRID) [PMID 29229926]; MRPS11 (BioGRID) [PMID 29229926]; MRPS14 (BioGRID) [PMID 29229926].
RECQL4 interacts with MRPS15 (BioGRID) [PMID 29229926]; MRPS16 (BioGRID) [PMID 29229926]; MRPS17 (BioGRID) [PMID 29229926]; MRPS18B (BioGRID) [PMID 29229926]; MRPS2 (BioGRID) [PMID 29229926]; MRPS21 (BioGRID) [PMID 29229926]; MRPS22 (BioGRID) [PMID 29229926]; MRPS23 (BioGRID) [PMID 29229926]; MRPS24 (BioGRID) [PMID 29229926]; MRPS25 (BioGRID) [PMID 29229926]; MRPS26 (BioGRID) [PMID 29229926]; MRPS27 (BioGRID) [PMID 29229926]; MRPS28 (BioGRID) [PMID 29229926]; MRPS30 (BioGRID) [PMID 29229926]; MRPS31 (BioGRID) [PMID 29229926]; MRPS33 (BioGRID) [PMID 29229926]; MRPS34 (BioGRID) [PMID 29229926]; MRPS35 (BioGRID) [PMID 29229926]; MRPS5 (BioGRID) [PMID 29229926]; MRPS6 (BioGRID) [PMID 29229926]; MRPS7 (BioGRID) [PMID 29229926]; MRPS9 (BioGRID) [PMID 29229926, 34921745]; MRS2 (BioGRID) [PMID 29229926]; MSH2 (BioGRID) [PMID 29229926]; MSH6 (BioGRID) [PMID 29229926].